TG(20:0/20:4(5Z,8Z,11Z,14Z)/20:4(5Z,8Z,11Z,14Z))[iso3]
Homo sapiens, Harmonizome dataset HMDB Metabolites of Enzymes

Link: http://www.hmdb.ca/metabolites/HMDB05420
Set type: metabolite
Association: protein-metabolite associations by manual literature curation
Measurement: association by literature curation

Genes (30):
CPT1A, MOGAT3, MOGAT2, LIPA, MGLL, CES1, MOGAT1, PNPLA2, MTTP, PNLIPRP3, PNLIP, APOC2, DGAT1, LPL, LIPE, PNLIPRP1, LIPF, CPT2, DGAT2, LIPC, PLIN4, PLB1, PNPLA4, PNLIPRP2, LIPG,
CEL, CPT1B, P4HB, PNPLA3, GPAT3
